Cell type: Pituitary stem cell, Brain
Species: Homo sapiens
Database: CellMarker 2.0
Papers: Single-cell transcriptome and genome analyses of pituitary neuroendocrine tumors. Neuro-oncology 2021 (PMID 33908609)
Tissue: Brain
Condition: normal

Marker genes (3):
- SOX2 (SRY-box transcription factor 2): experiment (PMID 33908609)
- LHX3 (LIM homeobox 3): experiment (PMID 33908609)
- SOX9 (SRY-box transcription factor 9): experiment (PMID 33908609)
